Organism: Homo sapiens
Source: Harmonizome dataset GO Biological Process Annotations 2015
Set type: biological process

Genes (498):
TOM1L1, PPP2R3C, XBP1, CSF1, SRPRB, NOX4, MAP4K2, RAD50, GPRC5B, CLU, FGF10, MAP4K1, PRKAR1B, TNFRSF10A, DDIT3, ADCY6, FLT3, MAP3K21, ASNS, NCKAP1L, PAK2, LPAR1, ACADVL, CIMAP3, SPRY2,
TGFBR2, ERBB2, AGT, PAK3, STRADA, DYNAP, ALK, PROK1, CXXC1, VEGFA, PKD2, MYDGF, ACSL1, MUL1, HYOU1, F2R, MAP3K1, LCP2, KIF14, ANGPT4, TRAF6, PDE5A, ZNF16, CDK5R1, HTR2B,
CRKL, PARK7, DIRAS2, HSP90B1, PRKACG, PROK2, ERN1, PTPN1, S100A12, NRG1, CDK5R2, RAF1, ZFP91, DAXX, ABI1, TPD52L1, MALT1, TAB3, FPR1, IQGAP1, LRP8, WNT11, CD4, PIK3R5, MAPK3,
DCTN1, BAD, MDFIC, GRM5, FGF2, FZD8, PRKAG2, ITGB3, PLA2G1B, MBTPS2, STK4, PSRC1, ADRA2A, CTDSP2, TAOK3, IRAK2, RIPK1, SPDYA, MAPK1, ADCY8, MAP2K1, EEF1A2, AJUBA, FGR, PDE6H,
PFKFB1, ATP6V0D1, PTK2, ALS2, FKBP14, HSP90AB1, ACE, CD24, ADCY7, CSPG4, NTF3, KIDINS220, MBTPS1, EPO, MAP3K10, CCND3, MAP3K4, HSPA2, SBK2, ADCY3, MAP3K14, DVL3, ADD1, CDC25B, EXTL3,
FGF18, PFKFB2, KRAS, MAP3K7, MAP2K6, PKN1, ADRA2C, CUL7, VANGL2, MAP3K13, EGFR, FBXW7, MAP3K8, CSF1R, TPP1, EDN3, GNAI2, MAP3K3, BAX, ATF3, ADRA2B, MAP3K9, NEK1, C5AR1, GHRL,
AKT1, EIF2AK3, KITLG, TAOK1, IKBKG, PAK1, BRAF, SYK, ITGA1, BMP4, NBN, ADCY5, JAK2, PTK2B, TLR4, MAP3K20, CHI3L1, C1QTNF2, LPAR3, HRAS, AXIN1, TAOK2, MAP3K11, SPAG9, ERP29,
FRS2, EFNA1, CIB1, PTPRC, NTRK1, GSK3A, ARFGAP1, SIRT1, RALB, PRKAR1A, LAT, IL1RN, YIF1A, LYN, PDGFRB, ADCYAP1, TNF, DLG1, TSPYL2, PTPN11, NTRK3, RAC1, PROX1, TGFBR1, NEK10,
PREB, MAPKAPK2, FZD5, CCN1, CDKN1A, GRM4, STK11, CSK, CCND2, MAP2K5, TLR3, GHR, TGFB1, DAB2, ACVR2B, GOSR2, DDR2, MST1R, GRM1, EREG, DRD2, GAS6, EDN1, MAP4K5, MET,
NKX3-1, PPP2R5B, CARD10, CDK1, CCR7, GCKR, CD40, CCNY, ILK, PRKAR2B, MAP2K4, FLT1, PDCD10, MMD, VAV2, DOK7, PLCG1, GCG, CALR, WNT5A, ATF4, DUSP19, AMBRA1, PDGFA, LAMTOR2,
GADD45G, TAB1, SLC27A1, EGF, RPS27A, GH1, TGFB2, DAB2IP, EDEM1, BMP2, COPS8, CCNQ, DIRAS1, DBF4B, PXN, SRCIN1, VLDLR, RIPK3, MEF2C, GNG3, CCND1, LMNA, ERBB3, TNFSF15, MAPK11,
WNT3A, ADCY4, RAPGEF1, DRD4, PINK1, ZP3, ERCC6, WNT7B, PSEN1, MAP3K19, EPGN, UBA52, ITGB1BP1, IGF2, RASGRP1, ECT2, SAA1, CALCA, ADIPOQ, MAP3K2, S1PR2, MAP2K2, KISS1R, ADORA2B, VAV3,
SRPRA, CHRNA3, MAP3K6, ADAM9, STIL, KDELR3, UBB, MAGI3, MRE11, EIF2S1, MMD2, MARK2, GREM1, ADAM8, MADD, JTB, TATDN2, CCDC88A, PRKAR2A, DSTYK, HGF, NOD1, MAS1, BIRC7, IRAK1,
PLCE1, TNFSF11, IQGAP3, EZH2, YWHAB, TXN, GADD45A, HTR2A, ZBTB17, TGFA, MT3, PRKCZ, PDIA5, PRKAG1, DDX11, SNCA, MAP2K3, CEMIP, CACUL1, TNFRSF11A, TPX2, PKD1, C5, TGFB3, CCL2,
ANG, NRAS, RIPK2, DNAJB11, FCER1A, NOD2, TRAF7, SASH1, MAPK14, CRIPTO, PDGFRA, SDC4, DUSP12, CARTPT, TLN1, NGF, MAP2K7, PRKAA1, STK3, UNC119, MAPK8IP3, SEC31A, HSPA5, EPHA4, PDGFC,
PDGFB, VAPB, FGF1, PRKACA, RAP1A, PDE6G, MUC20, CDK5, CAB39, STRADB, FGFR1, FZD4, FZD10, FGF13, GADD45B, SSR1, PARP16, RGCC, MAP3K12, SOD1, PIK3CA, LPAR2, TLR9, NRK, RPTOR,
PDIA6, PIK3CB, TNFRSF10B, TP73, ANGPT1, SHC1, CCL21, CAMK1, KLHDC3, FGFR3, MAPRE3, DBNL, ZEB2, RAPGEF2, PRLR, CD81, SNX9, PIK3CG, EMP2, CXCR4, RELN, CCL5, DNAJB9, P2RX7, UBC,
EPHA8, AVPI1, KIT, SHC2, MOS, ATP2B4, MAPKAPK3, CARD14, ADCY9, THBS1, UCN, TAB2, TNIK, SERP1, MIF, TRAF2, ADRB2, TRAF4, TLR6, HERPUD1, DAB1, ADORA1, IL1B, HACD3, ADCY2,
LRRK2, CD74, ELANE, CDC42, PDPK1, ADAM17, DNAJC3, PILRB, INS, CRK, TEK, GAB1, MAP3K5, ATF6, PRKACB, CXCL8, PPP2CA, ZP4, SYVN1, LTF, WIPI1, AFAP1L2, MDFI, MAP3K15, MAPK10,
GFPT1, PIK3R6, DVL2, ZNF622, MAGED1, IGFBP1, CLSPN, IRS1, ADCY1, NEURL1, WFS1, PSMD10, BAK1, SRC, CENPE, HDGF, MAPKAPK5, TENM1, SLC11A1, CCL19, NRG3, EIF2AK2, INSR

Gene set: positive regulation of kinase activity
Any process that activates or increases the frequency, rate or extent of kinase activity, the catalysis of the transfer of a phosphate group, usually from ATP, to a substrate molecule. (Gene Ontology, GO_0033674)
Link: http://amigo.geneontology.org/amigo/term/GO:0033674
